# Microglial cell, Peripheral blood

Organism: Homo sapiens
Source: CellMarker 2.0
Tissue: Peripheral blood
Condition: normal

Marker genes (3):
- CX3CR1 (C-X3-C motif chemokine receptor 1): experiment (PMID 34083789)
- P2RY12 (purinergic receptor P2Y12): experiment (PMID 34083789)
- TMEM119 (transmembrane protein 119): experiment (PMID 34083789)

Cell Ontology: CL:0000129
Papers: A map of transcriptional heterogeneity and regulatory variation in human microglia. Nature genetics 2021 (PMID 34083789)
